Organism: Drosophila melanogaster
Source: Alliance of Genome Resources disease annotations
Evidence codes: IEA electronic annotation

Associated genes (1):
- Afg3l2 (AFG3 like matrix AAA peptidase subunit 2): implicated via orthology, IEA based on AFG3 (Sce), AFG3L2 (Hsa), YTA12 (Sce)

Disease: optic atrophy 12
An optic atrophy that is characterized by slowly progressive visual impairment with onset usually in the first decade and that has material basis in heterozygous mutation in the AFG3L2 gene on chromosome 18p11.
Identifier: DOID:0080840
Synonyms: OPA12
Parent terms: is a autosomal dominant disease; is a Hereditary Optic Atrophies
